# Charcot-Marie-Tooth disease type 1A

Organism: Homo sapiens
Source: GenCC gene-disease validity submissions

Genes (1):
- PMP22 (peripheral myelin protein 22): definitive (autosomal dominant, Ambry Genetics); definitive (autosomal dominant, ClinGen) PMID:1453432 PMID:8630243; strong (autosomal dominant, Labcorp Genetics (formerly Invitae)) PMID:118220 PMID:601097; definitive (autosomal dominant, Laboratory for Molecular Medicine); 2 more

Identifier: MONDO:0007309
